Rbpj (recombination signal binding protein for immunoglobulin kappa J region) (part 2 of 3)
Mus musculus, TFLink, small- and large-scale evidence

Targets, continued:
Gm28053, Gm28557, Gm28778, Gm29394, Gm29427, Gm29609, Gm2a, Gm3086, Gm3336, Gm3604, Gm3625, Gm37388, Gm37988, Gm42674, Gm42688, Gm42791, Gm42878, Gm42957, Gm43552, Gm43738, Gm4707, Gm49342, Gm49486, Gm5113, Gm5148,
Gm527, Gm5444, Gm5447, Gm5464, Gm5468, Gm5475, Gm5617, Gm5941, Gm6034, Gm6871, Gm6899, Gm7008, Gm7168, Gm8127, Gm826, Gm973, Gm9776, Gm9821, Gm9903, Gm9936, Gm9945, Gm9949, Gm9958, Gm9978, Gmcl1,
Gmds, Gmeb1, Gmeb2, Gmfb, Gmfg, Gmip, Gmnn, Gmppa, Gmppb, Gmpr, Gmpr2, Gmps, Gna11, Gna12, Gna13, Gna14, Gna15, Gnai1, Gnai2, Gnai3, Gnao1, Gnaq, Gnas, Gnb1, Gnb2,
Gnb4, Gne, Gng10, Gng12, Gng2, Gng3, Gng5, Gng7, Gnl1, Gnl2, Gnl3, Gnl3l, Gnpat, Gnpda2, Gnpnat1, Gnptab, Gnptg, Golga1, Golga3, Golga4, Golga7, Golgb1, Golim4, Golm2, Golph3,
Golt1b, Gon7, Gopc, Gorab, Gorasp2, Gosr1, Gosr2, Got1, Got2, Gp1bb, Gpaa1, Gpalpp1, Gpam, Gpank1, Gpat4, Gpatch1, Gpatch11, Gpatch2, Gpatch2l, Gpatch3, Gpatch4, Gpatch8, Gpbar1, Gpbp1, Gpbp1l1,
Gpc6, Gpcpd1, Gpd1l, Gpha2, Gphn, Gpi1, Gpkow, Gpn1, Gpn2, Gpn3, Gpr107, Gpr108, Gpr132, Gpr137, Gpr137b, Gpr137c, Gpr146, Gpr151, Gpr155, Gpr157, Gpr160, Gpr18, Gpr19, Gpr21, Gpr3,
Gpr35, Gpr39, Gpr62, Gpr68, Gpr83, Gprasp1, Gprc5a, Gprc5c, Gps1, Gps2, Gpsm1, Gpsm3, Gpt2, Gpx1, Gpx4, Gramd1a, Gramd1b, Gramd4, Grap, Grb2, Grb7, Grcc10, Greb1l, Grep1, Grhl2,
Gria2, Grid2, Grid2ip, Grik4, Grin1, Grin2b, Grina, Grip1, Grk2, Grk3, Grk4, Grk5, Grk6, Grm3, Grm4, Grn, Grpel1, Grpel2, Grsf1, Grtp1, Grwd1, Gse1, Gsk3a, Gsk3b, Gskip,
Gsn, Gspt1, Gss, Gsta4, Gstcd, Gstk1, Gstm1, Gstm4, Gsto1, Gsto2, Gstp1, Gstt3, Gstz1, Gsx1, Gtf2a1, Gtf2b, Gtf2e1, Gtf2e2, Gtf2f1, Gtf2f2, Gtf2h1, Gtf2h2, Gtf2h3, Gtf2h4, Gtf2h5,
Gtf2i, Gtf3a, Gtf3c1, Gtf3c2, Gtf3c3, Gtf3c4, Gtf3c5, Gtf3c6, Gtpbp1, Gtpbp2, Gtpbp3, Gtpbp4, Gtpbp6, Gtpbp8, Gtse1, Guca1b, Gucd1, Gucy1a1, Gucy1a2, Guf1, Guk1, Gusb, Gxylt1, Gyg1, Gys1,
Gzf1, Gzma, H13, H1f1, H1f10, H1f2, H1f3, H2-M1, H2-M10.2, H2-Q2, H2-Q7, H2-T22, H2-T3, H2ac11, H2ac13, H2ac15, H2ac18, H2ac20, H2ac22, H2ac23, H2ac25, H2ac4, H2ac6, H2ac7, H2ac8,
H2aj, H2az1, H2az2, H2bc18, H2bc27, H2bc3, H2bc4, H2bc7, H2bc9, H3-3a, H3c1, H3c2, H4c1, H6pd, Habp2, Habp4, Hacd1, Hacd2, Hacd3, Hace1, Hacl1, Hacl2, Hadh, Hadha, Hadhb,
Hagh, Haghl, Hap1, Harbi1, Hars1, Hars2, Has3, Haspin, Hat1, Haus1, Haus2, Haus3, Haus4, Haus5, Haus6, Haus8, Havcr2, Hax1, Hbp1, Hbs1l, Hccs, Hcfc1, Hcfc1r1, Hcfc2, Hcls1,
Hcn3, Hdac1, Hdac10, Hdac4, Hdac5, Hdac6, Hdac7, Hddc3, Hdgf, Hdgfl2, Hdgfl3, Hdhd2, Hdhd3, Hdhd5, Hdlbp, Hdx, Heatr1, Heatr5a, Heatr5b, Heatr6, Heca, Hectd1, Hectd3, Hectd4, Hecw1,
Heg1, Helb, Hells, Helq, Helz, Helz2, Hemgn, Hemk1, Hemk2, Hepacam2, Herc1, Herc2, Herc3, Herc4, Herpud1, Herpud2, Hes1, Hes2, Hes5, Hes6, Hesx1, Hexb, Hexd, Hexim1, Hexim2,
Hey2, Heyl, Hgh1, Hgs, Hhat, Hhex, Hhip, Hibadh, Hibch, Hic2, Hid1, Hif1a, Hif1an, Hif3a, Higd2a, Hikeshi, Hilpda, Hinfp, Hint1, Hint3, Hipk1, Hipk2, Hipk3, Hipk4, Hirip3,
Hist1h2ap, Hivep1, Hivep3, Hjurp, Hjv, Hk1, Hk2, Hltf, Hlx, Hmbox1, Hmcn2, Hmg20a, Hmg20b, Hmga1, Hmga2, Hmgb1, Hmgb2, Hmgcl, Hmgcll1, Hmgcr, Hmgcs1, Hmgn1, Hmgn2, Hmgn5, Hmgxb3,
Hmgxb4, Hmmr, Hmox1, Hmox2, Hmx2, Hnrnpa0, Hnrnpa1, Hnrnpa2b1, Hnrnpa3, Hnrnpab, Hnrnpc, Hnrnpd, Hnrnpdl, Hnrnpf, Hnrnph1, Hnrnph2, Hnrnph3, Hnrnpk, Hnrnpl, Hnrnpll, Hnrnpm, Hnrnpr, Hnrnpu, Hnrnpul1, Hnrnpul2,
Hoga1, Homer3, Homez, Hook1, Hook2, Hook3, Hopx, Hormad2, Hoxa1, Hoxa5, Hoxa7, Hoxa9, Hoxb2, Hoxb4, Hoxb5, Hoxb8, Hoxc11, Hoxc6, Hoxc8, Hoxc9, Hoxd1, Hoxd4, Hp1bp3, Hpca, Hpd,
Hpdl, Hpf1, Hpgds, Hpn, Hprt1, Hps3, Hps5, Hps6, Hras, Hrh3, Hrk, Hrob, Hs1bp3, Hs2st1, Hs3st2, Hs3st3a1, Hs3st3b1, Hs3st6, Hs6st1, Hsbp1, Hscb, Hsd11b1, Hsd11b2, Hsd17b1, Hsd17b10,
Hsd17b12, Hsd17b14, Hsd17b4, Hsd17b7, Hsd17b8, Hsd3b7, Hsdl2, Hsf1, Hsf2, Hsf2bp, Hsf4, Hsp90aa1, Hsp90ab1, Hsp90b1, Hspa12a, Hspa13, Hspa14, Hspa1b, Hspa2, Hspa4, Hspa4l, Hspa5, Hspa8, Hspa9, Hspb1,
Hspb9, Hspbap1, Hspbp1, Hspd1, Hspe1, Hsph1, Htatsf1, Htr1b, Htr5a, Htra2, Htra4, Hunk, Huwe1, Hvcn1, Hyal3, Hycc1, Hycc2, Hydin, Hyls1, Hyou1, Hypk, Iah1, Iars1, Iba57, Ibtk,
Ica1, Icam1, Icam2, Icam5, Ice1, Ice2, Icmt, Id1, Id3, Id4, Idh1, Idh2, Idh3b, Idh3g, Idi1, Ido2, Ids, Idua, Ier2, Ier3, Ier3ip1, Ier5, Iffo1, Iffo2, Ifi30,
Ifi35, Ifit2, Ifitm1, Ifitm7, Ifnar1, Ifnar2, Ifngr1, Ifngr2, Ifnl2, Ifnl3, Ifrd2, Ift122, Ift140, Ift172, Ift20, Ift22, Ift25, Ift27, Ift38, Ift46, Ift52, Ift54, Ift56, Ift57, Ift80,
Iftap, Igbp1, Igf1r, Igf2, Igf2bp1, Igf2bp3, Igfbp2, Igfbp3, Igfbp4, Igfbp5, Igfbp7, Ighm, Ighmbp2, Igkj1, Igkj2, Igkj3, Iglc4, Igll1, Igsf11, Igsf23, Igsf3, Igsf9, Igsf9b, Ik, Ikbip,
Ikbkb, Ikbke, Ikbkg, Ikzf2, Ikzf3, Ikzf5, Il12a, Il12rb1, Il12rb2, Il16, Il17b, Il17ra, Il17rc, Il18rap, Il1r1, Il1rap, Il20, Il21r, Il22, Il24, Il27ra, Il2rg, Il3ra, Il4ra, Il6ra,
Il6st, Il7, Il7r, Ilf2, Ilf3, Ilk, Ilkap, Ilrun, Immp1l, Immp2l, Immt, Imp3, Imp4, Impa1, Impa2, Impact, Impdh1, Impdh2, Ina, Inafm2, Inca1, Incenp, Ing1, Ing2, Ing3,
Ing4, Ing5, Inha, Inhbe, Inhca, Inka1, Inka2, Ino80, Ino80c, Ino80e, Inpp1, Inpp4a, Inpp5a, Inpp5b, Inpp5d, Inpp5e, Inpp5f, Inpp5k, Inppl1, Insig2, Insl6, Insr, Ints1, Ints10, Ints11,
Ints12, Ints13, Ints14, Ints2, Ints3, Ints4, Ints5, Ints6, Ints7, Ints8, Ints9, Intu, Invs, Ip6k1, Ip6k2, Ipcef1, Ipmk, Ipo11, Ipo13, Ipo4, Ipo5, Ipo7, Ipo8, Ipp, Ippk,
Iqank1, Iqcc, Iqce, Iqcg, Iqch, Iqck, Iqgap1, Iqgap2, Iqsec1, Irag1, Irag2, Irak1bp1, Irak2, Irak3, Irak4, Ireb2, Irf1, Irf2, Irf2bp1, Irf2bp2, Irf2bpl, Irf4, Irf5, Irf8, Irf9,
Irgm1, Irgm2, Irgq, Irs2, Irs3, Irx2, Irx3, Irx4, Irx6, Isca1, Isca2, Iscu, Isg20l2, Isl2, Islr2, Ism1, Isoc1, Isoc2a, Isoc2b, Ist1, Isy1, Isyna1, Itch, Itfg1, Itga10,
Itga2b, Itga4, Itga8, Itga9, Itgal, Itgav, Itgb1, Itgb1bp1, Itgb2, Itgb3bp, Itgb5, Itgb8, Itih3, Itk, Itln1, Itpa, Itpk1, Itpka, Itpkb, Itpkc, Itpr1, Itpr2, Itpr3, Itprid2, Itprip,
Itpripl1, Itsn2, Ivns1abp, Iws1, Izumo1, Izumo1r, Izumo4, Jade1, Jade2, Jade3, Jagn1, Jak1, Jak2, Jak3, Jakmip1, Jarid2, Jdp2, Jkamp, Jmjd1c, Jmjd4, Jmjd6, Jmjd7, Jmjd8, Jmy, Josd1,
Josd2, Jpt1, Jpt2, Jrk, Jsrp1, Jtb, Jun, Junb, Jup, Kalrn, Kank1, Kank4, Kansl1, Kansl1l, Kansl2, Kansl3, Kantr, Kars1, Kat14, Kat2a, Kat2b, Kat5, Kat6a, Kat6b, Kat7,
Kat8, Katna1, Katnal1, Katnal2, Katnb1, Katnbl1, Katnip, Kazald1, Kbtbd3, Kbtbd4, Kbtbd6, Kbtbd7, Kcna3, Kcna7, Kcnab2, Kcnab3, Kcnb1, Kcnc3, Kcnd2, Kcnh2, Kcnh3, Kcnh6, Kcnh7, Kcnip2, Kcnip3,
Kcnip4, Kcnj10, Kcnj12, Kcnj15, Kcnj2, Kcnj4, Kcnj9, Kcnk13, Kcnk2, Kcnk9, Kcnmb4, Kcnn1, Kcns1, Kcns2, Kcnt1, Kcnu1, Kctd1, Kctd10, Kctd11, Kctd12, Kctd13, Kctd14, Kctd15, Kctd18, Kctd2,
Kctd20, Kctd21, Kctd5, Kctd6, Kctd7, Kctd8, Kctd9, Kdelr1, Kdg4, Kdm1a, Kdm1b, Kdm2b, Kdm3a, Kdm3b, Kdm4a, Kdm4b, Kdm4c, Kdm5a, Kdm5c, Kdm7a, Kdm8, Kdr, Kdsr, Keap1, Khdc4,
Khdrbs1, Khdrbs3, Khk, Khnyn, Khsrp, Kiaa0100, Kiaa0895, Kidins220, Kif11, Kif13b, Kif14, Kif15, Kif16b, Kif18a, Kif18b, Kif1b, Kif1c, Kif20a, Kif20b, Kif21b, Kif22, Kif23, Kif24, Kif26a, Kif2a,
Kif2c, Kif3a, Kif3b, Kif5c, Kif7, Kif9, Kifbp, Kifc1, Kifc3, Kifc5b, Kin, Kirrel1, Kirrel2, Kirrel3, Kiss1r, Kitl, Kiz, Klc1, Klc2, Klc3, Klc4, Klf10, Klf11, Klf13, Klf14,
Klf16, Klf2, Klf3, Klf4, Klf5, Klf7, Klf8, Klf9, Klhdc1, Klhdc10, Klhdc2, Klhdc4, Klhdc8b, Klhdc9, Klhl10, Klhl11, Klhl12, Klhl15, Klhl17, Klhl18, Klhl20, Klhl21, Klhl24, Klhl25, Klhl26,
Klhl28, Klhl34, Klhl36, Klhl42, Klhl6, Klhl7, Klhl8, Klhl9, Klk1, Klk10, Klk11, Klk1b22, Klk1b8, Klra1, Klrd1, Kmt2a, Kmt2b, Kmt2d, Kmt2e, Kmt5a, Kmt5b, Kmt5c, Knl1, Knop1, Knstrn,
Kntc1, Kpna1, Kpna2, Kpna3, Kpna4, Kpna6, Kpnb1, Kptn, Krabd3, Kras, Krcc1, Kremen1, Kremen2, Kri1, Krit1, Krr1, Krt13, Krt17, Krt19, Krt222, Krt24, Krt28, Krt4, Krt86, Krtap12-21,
Krtap15-1, Krtap19-9b, Krtcap2, Ksr1, Ksr2, Kti12, Kxd1, Kyat1, Kyat3, L1td1, L2hgdh, L3hypdh, L3mbtl2, L3mbtl3, Lactb, Lad1, Lag3, Lama5, Lamb1, Lamb2, Lamb3, Lamc1, Lamp1, Lamp2, Lamtor1,
Lamtor2, Lamtor3, Lamtor4, Lamtor5, Lancl1, Lap3, Laptm4a, Large2, Larp1, Larp1b, Larp4, Larp4b, Larp7, Lars1, Lars2, Las1l, Lasp1, Lat, Lats2, Lax1, Lbh, Lbhd1, Lbr, Lca5, Lca5l,
Lck, Lclat1, Lcmt1, Lcn6, Lcor, Lcorl, Lcp1, Lcp2, Lct, Lctl, Ldah, Ldb1, Ldha, Ldhb, Ldlr, Ldlrad3, Ldlrad4, Lef1, Lemd1, Lemd2, Leng1, Leng8, Leo1, Leprot, Letm1,
Letm2, Letmd1, Lfng, Lgals3, Lgals4, Lgals8, Lgi2, Lgr5, Lgr6, Lhb, Lhfpl5, Lhfpl7, Lhx1, Lhx2, Lhx3, Lhx6, Lias, Lif, Lig1, Lig4, Lima1, Limch1, Limd1, Limd2, Limk1,
Limk2, Lims1, Lin37, Lin54, Lin7b, Lin7c, Lin9, Lins1, Lipa, Lipt1, Lipt2, Litaf, Lix1, Lix1l, Llgl1, Llgl2, Lman1, Lman2, Lman2l, Lmbr1l, Lmbrd1, Lmbrd2, Lmf1, Lmf2, Lmln,
Lmna, Lmnb2, Lmntd1, Lmo1, Lmo4, Lmtk2, Lmtk3, Lmx1a, Lnpep, Lnpk, Lnx2, Lonp1, Lonp2, Lonrf1, Loxl3, Lpar1, Lpar2, Lpar5, Lpcat3, Lpin1, Lpin2, Lpin3, Lpo, Lrba, Lrch1,
Lrch3, Lrcol1, Lrfn4, Lrguk, Lrif1, Lrig1, Lrig2, Lrit3, Lrp1, Lrp10, Lrp11, Lrp12, Lrp3, Lrp5, Lrp6, Lrp8, Lrpap1, Lrpprc, Lrr1, Lrrc1, Lrrc14, Lrrc20, Lrrc24, Lrrc27, Lrrc28,
Lrrc37, Lrrc3b, Lrrc3c, Lrrc40, Lrrc41, Lrrc42, Lrrc45, Lrrc46, Lrrc47, Lrrc49, Lrrc51, Lrrc56, Lrrc57, Lrrc58, Lrrc59, Lrrc63, Lrrc66, Lrrc72, Lrrc74b, Lrrc75a, Lrrc8a, Lrrc8b, Lrrc8d, Lrrfip1, Lrrfip2,
Lrriq3, Lrrn2, Lrsam1, Lrwd1, Lsg1, Lsm10, Lsm11, Lsm12, Lsm14a, Lsm14b, Lsm2, Lsm3, Lsm4, Lsm5, Lsm6, Lsm7, Lsm8, Lsmem1, Lsp1, Lsr, Lss, Lst1, Lta4h, Ltb, Ltbp1,
Ltbp2, Ltbp4, LTO1, Luc7l, Luc7l2, Luc7l3, Lurap1, Luzp1, Lxn, Ly6d, Ly6e, Ly6g2, Ly6g5b, Ly6g6d, Ly6g6e, Ly75, Ly9, Lyar, Lynx1, Lypd6, Lypla1, Lypla2, Lyplal1, Lyrm1, Lyrm2,
Lyrm7, Lyrm9, Lyset, Lysmd1, Lyst, Lyzl4, Lzic, Lztfl1, Lztr1, M6pr, Macir, Maco1, Macrod1, Macroh2a1, Mad1l1, Mad2l1, Mad2l1bp, Mad2l2, Madd, Maea, Maf, Maf1, Mafa, Mafb, Maff,
Mafg, Mafk, Mageb18, Mageb3, Maged1, Maged2, Mageh1, Magi1, Magi2, Magi3, Magoh, Magt1, Maip1, Mak16, Mall, Malsu1, Malt1, Mamdc4, Maml1, Maml2, Maml3, Mamstr, Man1a, Man1a2, Man1b1,
Man1c1, Man2a1, Man2a2, Man2b1, Man2b2, Man2c1, Manba, Manbal, Manea, Manf, Map10, Map1a, Map1lc3a, Map1lc3b, Map2, Map2k1, Map2k2, Map2k4, Map2k5, Map2k6, Map2k7, Map3k1, Map3k10, Map3k11, Map3k12,
Map3k14, Map3k2, Map3k20, Map3k3, Map3k4, Map3k5, Map3k6, Map3k7, Map3k8, Map4, Map4k1, Map4k2, Map4k3, Map4k4, Map4k5, Map6, Map7d1, Map7d2, Map9, Mapk1, Mapk11, Mapk12, Mapk14, Mapk15, Mapk1ip1,
Mapk1ip1l, Mapk3, Mapk4, Mapk6, Mapk7, Mapk8, Mapk8ip2, Mapk8ip3, Mapk9, Mapkap1, Mapkapk3, Mapkapk5, Mapkbp1, Mapre1, Mapre2, Mapre3, Mapt, Marchf2, Marchf4, Marchf5, Marchf6, Marchf7, Marchf8, Marchf9, Marcksl1,
Marf1, Mark2, Mark3, Mars1, Mars2, Mas1, Maskbp3, Mast1, Mast2, Mast3, Mast4, Mastl, Mat2a, Mat2b, Matcap1, Matn4, Matr3, Mau2, Max, Mb, Mbd2, Mbd3, Mbd4, Mbd5, Mbd6,
Mbip, Mblac1, Mblac2, Mbnl1, Mbnl3, Mboat7, Mbp, Mbtd1, Mbtps1, Mc1r, Mc5r, Mcam, Mcat, Mcc, Mccc1, Mccc2, Mcee, Mcf2, Mcf2l, Mcfd2, Mchr1, Mcl1, Mcm10, Mcm3ap, Mcm4,
Mcm7, Mcm8, Mcmbp, Mcoln1, Mcoln2, Mcoln3, Mcph1, Mcrip1, Mcrip2, Mcrs1, Mcts1, Mcts2, Mcu, Mdc1, Mdfi, Mdga1, Mdh1, Mdh1b, Mdh2, Mdk, Mdm2, Mdm4, Mdn1, Me2, Mea1,
Meaf6, Meak7, Mecp2, Mecr, Med1, Med11, Med12, Med13, Med13l, Med14, Med15, Med16, Med17, Med18, Med19, Med20, Med21, Med22, Med24, Med25, Med26, Med27, Med28, Med29, Med30,
Med31, Med4, Med6, Med7, Med8, Med9, Mef2a, Mef2b, Mef2d, Megf8, Megf9, Mei1, Mei4, Meig1, Meis1, Meis2, Meis3, Melk, Memo1, Men1, Mepce, Mepe, Mertk, Mesd, Metap1,
Metap1d, Metap2, Metrn, Mettl1, Mettl13, Mettl14, Mettl15, Mettl16, Mettl17, Mettl18, Mettl2, Mettl22, Mettl23, Mettl24, Mettl25, Mettl25b, Mettl26, Mettl27, Mettl28, Mettl3, Mettl4, Mettl5, Mettl6, Mettl8, Mettl9,
Mex3a, Mex3b, Mex3c, Mex3d, Mfap1a, Mfap1b, Mfap3, Mff, Mfge8, Mfhas1, Mfn2, Mfng, Mfsd1, Mfsd11, Mfsd12, Mfsd2a, Mfsd6, Mga, Mgat1, Mgat3, Mgat4a, Mgat4b, Mgat5, Mgat5b, Mgme1,
Mgmt, Mgrn1, Mgst3, Mia, Mia2, Mia3, Mib1, Mib2, Mical1, Mical3, Micall2, Micos13, Micu1, Micu2, Mid1, Mideas, Midn, Mief1, Mien1, Mier1, Mier2, Mier3, Mif, Mif4gd, Miga2,
Miip, Milr1, Mims1, Mims2, Mindy1, Mindy2, Mindy3, Mink1, Mios, Mip, Mipep, Mipol1, Mis12, Mis18a, Mis18bp1, Mitd1, Mitf, Mixl1, Mkks, Mkln1, Mknk1, Mknk2, Mkrn1, Mkrn2, Mkrn3,
Mks1, Mkx, Mlana, Mlc1, Mlec, Mlf2, Mlh1, Mlh3, Mllt1, Mllt10, Mllt11, Mllt3, Mllt6, Mlst8, Mlxip, Mlxipl, Mlycd, Mmab, Mmachc, Mmadhc, Mmd, Mme, Mmel1, Mmgt1, Mmgt2,
Mmp10, Mmp17, Mmp23, Mmp9, Mmrn2, Mms19, Mms22l, Mmut, Mnat1, Mnd1, Mns1, Mnt, Mnx1, Moap1, Mob1a, Mob1b, Mob2, Mob3a, Mob3b, Mob3c, Mob4, Mocs1, Mocs3, Mog, Mogat1,
Mogs, Mon1a, Mon1b, Mon2, Morc2a, Morc3, Morf4l1, Morf4l2, Morn1, Morn3, Mosmo, Mospd1, Mospd3, Mov10, Mpc1, Mpc2, Mpdu1, Mphosph10, Mphosph6, Mphosph8, Mphosph9, Mplkip, Mpnd, Mpo, Mpp1,
Mpp2, Mpp3, Mpp4, Mpp7, Mpped1, Mprip, Mpst, Mpv17l, Mpv17l2, Mpz, Mras, Mre11a, Mrfap1, Mrgbp, Mrgpre, Mri1, Mrm1, Mrm2, Mrm3, Mrnip, Mro, Mroh1, Mroh4, Mroh7, Mroh8,
Mrpl1, Mrpl10, Mrpl11, Mrpl12, Mrpl13, Mrpl14, Mrpl15, Mrpl16, Mrpl17, Mrpl18, Mrpl19, Mrpl2, Mrpl20, Mrpl21, Mrpl22, Mrpl24, Mrpl27, Mrpl28, Mrpl3, Mrpl30, Mrpl32, Mrpl33, Mrpl34, Mrpl35, Mrpl37,
Mrpl38, Mrpl39, Mrpl41, Mrpl42, Mrpl43, Mrpl44, Mrpl45, Mrpl46, Mrpl47, Mrpl48, Mrpl49, Mrpl50, Mrpl51, Mrpl52, Mrpl55, Mrpl57, Mrpl58, Mrpl9, Mrps11, Mrps12, Mrps14, Mrps15, Mrps16, Mrps17, Mrps18a,
Mrps18b, Mrps18c, Mrps2, Mrps21, Mrps22, Mrps23, Mrps24, Mrps25, Mrps26, Mrps27, Mrps28, Mrps31, Mrps33, Mrps35, Mrps6, Mrps9, Mrs2, Mrtfa, Mrtfb, Ms4a4c, Msantd1, Msantd2, Msh2, Msh5, Msh6,
Msi1, Msi2, Msl1, Msl2, Msl3, Msln, Msmo1, Msra, Msrb1, Msrb2, Mst1r, Msx3, Mt-Cyb, Mt3, Mta1, Mta2, Mta3, Mtap, Mtbp, Mtch1, Mtcl1, Mtcl2, Mtcl3, Mtco1, Mtdh,
Mterf2, Mterf3, Mterf4, Mtf1, Mtf2, Mtfmt, Mtfr1, Mtg1, Mtg2, Mthfd1, Mthfd1l, Mthfr, Mthfs, Mthfsd, Mtif3, Mtln, Mtm1, Mtmr10, Mtmr11, Mtmr12, Mtmr14, Mtmr2, Mtmr3, Mtmr4, Mtmr6,
Mtmr9, Mtnap1, Mtnd1, Mtnd2, Mtnd5, Mto1, Mtor, Mtpap, Mtpn, Mtr, Mtrex, Mtrf1, Mtrr, Mtss1, Mtss2, Mttp, Mturn, Mtx1, Mtx3, Mul1, Mus81, Mutyh, Mvb12a, Mvd, Mvk,
Mx2, Mxd3, Mxd4, Mxi1, Mxra7, Mxra8, Myadml2, Myb, Mybbp1a, Mybl2, Mybpc2, Myc, Mycbp, Mycbp2, Mycn, Myd88, Mydgf, Myef2, Myg1, Myh10, Myh11, Myh14, Myh3, Myh7b, Myh9,
Myl12a, Myl4, Myl6, Myl6b, Myl9, Mylip, Mylk3, Mylpf, Mynn, Myo10, Myo15a, Myo16, Myo18a, Myo19, Myo1c, Myo1d, Myo1e, Myo1g, Myo1h, Myo5a, Myo7a, Myo9a, Myo9b, Myom2, Myorg,
Mypop, Mysm1, Myt1, Myt1l, Myzap, Mzf1, Mzt1, Mzt2, N4bp2, N4bp2l1, N4bp2l2, N4bp3, Naa12, Naa15, Naa16, Naa20, Naa25, Naa30, Naa35, Naa40, Naa50, Naa60, Nabp1, Nabp2, Nacc1,
Nacc2, Nadk, Nadk2, Nadsyn1, Nae1, Naf1, Naga, Nagk, Nagpa, Nampt, Nanog, Nanos1, Nanp, Nans, Nap1l1, Nap1l3, Nap1l4, Napa, Napepld, Napg, Naprt, Nars1, Nars2, Nasp, Nat10,
Nat8l, Nat9, Natd1, Nav1, Nav2, Naxe, Nbas, Nbea, Nbeal1, Nbeal2, Nbn, Nbr1, Ncald, Ncam1, Ncapd2, Ncapg, Ncapg2, Ncaph, Ncaph2, Ncbp1, Ncbp2, Ncbp2as2, Ncbp3, Ncdn, Nceh1,
Ncf1, Ncf4, Nck1, Nck2, Nckap1, Nckap1l, Nckap5, Nckap5l, Nckipsd, Ncln, Ncmap, Ncoa2, Ncoa4, Ncoa5, Ncoa6, Ncoa7, Ncor2, Ncstn, Ndc1, Ndc80, Nde1, Ndel1, Ndfip1, Ndfip2, Ndor1,
Ndrg3, Ndrg4, Ndufa10, Ndufa11, Ndufa12, Ndufa13, Ndufa2, Ndufa3, Ndufa5, Ndufa6, Ndufa7, Ndufa9, Ndufab1, Ndufaf1, Ndufaf2, Ndufaf3, Ndufaf4, Ndufaf5, Ndufaf6, Ndufaf7, Ndufb10, Ndufb2, Ndufb3, Ndufb4, Ndufb5,
Ndufb6, Ndufb7, Ndufb8, Ndufb9, Ndufc1, Ndufc2, Ndufs1, Ndufs2, Ndufs3, Ndufs4, Ndufs5, Ndufs6, Ndufs7, Ndufs8, Ndufv1, Neb, Nebl, Necab2, Necab3, Necap1, Necap2, Nectin3, Nedd1, Nedd4, Nedd4l,
Nedd8, Nedd9, Neil1, Neil2, Neil3, Nek11, Nek2, Nek3, Nek4, Nek6, Nek7, Nek9, Nelfa, Nelfb, Nelfcd, Nelfe, Nemf, Nemp1, Nemp2, Nenf, Net1, Neu1, Neurl1b, Neurl2, Neurl3,
Neurl4, Neurod4, Nf1, Nf2, Nfam1, Nfasc, Nfat5, Nfatc1, Nfatc2ip, Nfe2l1, Nfe2l2, Nfe2l3, Nfia, Nfic, Nfix, Nfkb1, Nfkb2, Nfkbia, Nfkbib, Nfkbid, Nfkbie, Nfkbil1, Nfkbiz, Nfrkb, Nfs1,
Nfx1, Nfxl1, Nfya, Nfyb, Nfyc, Ngdn, Ngef, Ngp, Ngrn, Nhej1, Nherf1, Nhlrc2, Nhlrc3, Nhp2, Nhs, Nhsl1, Nhsl2, Niban1, Niban2, Nid2, Nif3l1, Nifk, Nin, Ninj1, Ninj2,
Ninl, Nip7, Nipa2, Nipal1, Nipal3, Nipbl, Nipsnap1, Nipsnap2, Nipsnap3b, Nisch, Nit1, Nit2, Nkain4, Nkap, Nkapd1, Nkd1, Nkiras1, Nkiras2, Nkrf, Nktr, Nkx1-1, Nkx1-2, Nkx2-2, Nkx2-5, Nkx6-1,
Nkx6-2, Nle1, Nlgn1, Nlgn2, Nlgn3, Nlk, Nlrc3, Nlrx1, Nmbr, Nmd3, Nme1, Nme3, Nme6, Nme7, Nmnat1, Nmnat2, Nmnat3, Nmrk1, Nmt1, Nnat, Noa1, Noazfp, Nob1, Noc2l, Noc3l,
Noc4l, Noct, Nod1, Nod2, Nodal, Nol10, Nol11, Nol12, Nol4l, Nol6, Nol7, Nol8, Nol9, Nolc1, Nom1, Nomo1, Nono, Nop10, Nop14, Nop16, Nop2, Nop58, Nop9, Nopchap1, Nos1,
Nosip, Notch1, Notch4, Notum, Nova1, Noxo1, Npat, Npc1, Npc2, Npcd, Npdc1, Npepl1, Npepps, Nphp1, Nphp4, Nphs1, Npl, Nploc4, Npm1, Nppb, Npr2, Nprl2, Nprl3, Nptn, Nptxr,
Npy1r, Nqo1, Nr1h2, Nr1h3, Nr2c1, Nr2c2, Nr2c2ap, Nr2e1, Nr2f6, Nr3c2, Nr4a2, Nr4a3, Nr6a1, Nradd, Nrarp, Nras, Nrbf2, Nrbp1, Nrbp2, Nrdc, Nrde2, Nrep, Nrf1, Nrg4, Nrgn,
Nrip1, Nrm, Nrn1l, Nrp1, Nrros, Nrxn1, Nrxn2, Nrxn3, Nsa2, Nsd1, Nsd2, Nsd3, Nsf, Nsfl1c, Nsg2, Nsl1, Nsmaf, Nsmce1, Nsmce2, Nsmce3, Nsmf, Nsun2, Nsun3, Nsun4, Nsun5,
Nsun6, Nt5c, Nt5c1a, Nt5c2, Nt5c3, Nt5c3b, Nt5dc1, Nt5dc3, Nt5m, Ntan1, Ntaq1, Ntf3, Ntf5, Nthl1, Ntmt1, Ntn1, Ntn3, Ntn5, Ntng1, Ntng2, Ntrk2, Ntrk3, Nuak1, Nub1, Nubp1,
Nubp2, Nubpl, Nucb1, Nucb2, Nucleolin, Nudcd1, Nudcd2, Nudcd3, Nudt1, Nudt13, Nudt14, Nudt16, Nudt16l1, Nudt17, Nudt2, Nudt21, Nudt22, Nudt3, Nudt4, Nudt5, Nudt6, Nudt8, Nudt9, Nuf2, Nufip1,
Numb, Numbl, Nup107, Nup133, Nup153, Nup155, Nup188, Nup205, Nup210, Nup214, Nup35, Nup42, Nup43, Nup50, Nup54, Nup58, Nup85, Nup88, Nup93, Nupr1, Nus1, Nusap1, Nutf2, Nvl, Nwd1,
Nxf1, Nxn, Nxnl1, Nxpe3, Nxph4, Nxt1, Nyap1, Nyap2, Nynrin, Oard1, Oas2, Oasl1, Oat, Oaz1, Oaz2, Obi1, Obscn, Obsl1, Ocel1, Ociad1, Odad1, Odad4, Odc1, Odf2, Odf2l,
Odr4, Ofd1, Oga, Ogdh, Ogdhl, Ogfod1, Ogfod2, Ogfr, Ogfrl1, Ogg1, Ogt, Oip5, Ola1, Olfm1, Olfml3, Olig2, Olig3, Oma1, Onecut2, Opa1, Opa3, Ophn1, Oplah, Opn1sw, Opn3,
Oprm1, Optc, Optn, Or10ad1c, Or12j3, Or13c7, Or1ab2, Or1ad1, Or1b1, Or1e1f, Or2av9, Or2v2, Or4d1, Or52z12, Or5b108, Or6ae1, Or9e1, Or9s13, Orai1, Orai3, Orc1, Orc2, Orc4, Orc5, Orc6,
Ormdl1, Ormdl2, Ormdl3, Os9, Osbp, Osbpl11, Osbpl1a, Osbpl2, Osbpl6, Osbpl7, Osbpl8, Osbpl9, Oscar, Oscp1, Oser1, Osgep, Osgin1, Osgin2, Osmr, Ost4, Ostc, Ostf1, Ostm1, Otop1, Otop2,
Otub1, Otub2, Otud1, Otud3, Otud4, Otud5, Otud6b, Otud7a, Otud7b, Otulin, Otulinl, Otx1, Ovca2, Oxa1l, Oxct1, Oxld1, Oxnad1, Oxr1, Oxsr1, P2rx1, P2rx3, P2rx4, P2rx6, P2rx7, P2ry10,
P3h1, P3h3, P3h4, P4ha1, P4ha2, P4ha3, P4hb, P4htm, Pa2g4, Pabir1, Pabir2, Pabpc4, Pabpn1, Pacc1, Pacrg, Pacrgl, Pacs1, Pacs2, Pacsin2, Pacsin3, Paf1, Pafah1b1, Pafah1b2, Pafah1b3, Pafah2,
Pag1, Pagr1a, Pagr1b, Paics, Paip1, Paip2, Paip2b, Pak1ip1, Pak2, Pak4, Pak6, Palb2, Pald1, Palld, Palm, Pals2, Pam, Pam16, Pan2, Pank1, Pank3, Pank4, Panx1, Paox, Papola,
Papolg, Papss1, Papss2, Paqr3, Paqr5, Paqr9, Pard3, Pard6a, Pard6g, Parg, Park7, Parl, Parn, Parp16, Parp2, Parp3, Parp9, Pars2, Parva, Parvg, Pask, Pate14, Pate2, Patj, Patl1,
Patz1, Pawr, Pax2, Pax5, Pax6, Paxbp1, Paxip1, Paxx, Pbdc1, Pbk, Pbld1, Pbld2, Pbrm1, Pbx2, Pbx3, Pbx4, Pcbp2, Pcbp4, Pcca, Pccb, Pcdh1, Pcdh12, Pcdh15, Pcdh18, Pcdh19,
Pcdh8, Pcdhga10, Pcdhga11, Pcdhga7, Pcdhga8, Pcdhgb4, Pcdhgb6, Pced1a, Pcf11, Pcgf2, Pcgf5, Pcgf6, Pcid2, Pcif1, Pclaf, Pcm1, Pcmt1, Pcmtd1, Pcmtd2, Pcna, Pcnp, Pcnt, Pcnx1, Pcnx2, Pcnx3,
Pcnx4, Pcolce, Pcp4, Pcsk1n, Pcsk6, Pcsk7, Pctp, Pcx, Pcyox1, Pcyt1a, Pcyt2, Pdap1, Pdcd10, Pdcd11, Pdcd2l, Pdcd4, Pdcd5, Pdcd6, Pdcd6ip, Pdcd7, Pdcl3, Pde10a, Pde11a, Pde12, Pde4a,
Pde4b, Pde4c, Pde4d, Pde4dip, Pde5a, Pde6d, Pde7a, Pde8a, Pde8b, Pde9a, Pdf, Pdgfd, Pdgfra, Pdhb, Pdhx, Pdia3, Pdia5, Pdia6, Pdik1l, Pdk1, Pdk3, Pdlim4, Pdlim5, Pdp1, Pdp2,
Pdpk1, Pdpr, Pdrg1, Pds5a, Pds5b, Pdss1, Pdss2, Pdxdc1, Pdxk, Pdxp, Pdzd11, Pdzd2, Pdzd4, Pdzd7, Pdzd8, Pdzd9, Pdzk1ip1, Pdzrn3, Peak1, Pebp1, Pecam1, Pecr, Peds1, Pef1, Peg3,
Peli1, Pelo, Pelp1, Pemt, Pepf, Per1, Per2, Pes1, Pet100, Pet117, Pex1, Pex10, Pex11a, Pex11b, Pex12, Pex13, Pex14, Pex16, Pex26, Pex3, Pex5, Pex6, Pfas, Pfdn1, Pfdn2,
Pfdn4, Pfdn5, Pfdn6, Pfkfb1, Pfkfb2, Pfkfb3, Pfkfb4, Pfkl, Pfkm, Pfkp, Pfn1, Pfn2, Pfn4, Pgam1, Pgam2, Pgam5, Pgap1, Pgap2, Pgbd1, Pgbd5, Pgd, Pgghg, Pggt1b, Pgk1, Pgls,
Pglyrp2, Pgm1, Pgm2, Pgm2l1, Pgp, Pgpep1, Pgpep1l, Pgrmc1, Pgrmc2, Pgs1, Phactr1, Phactr3, Phactr4, Phax, Phb1, Phb2, Pheta1, Pheta2, Phf1, Phf10, Phf12, Phf14, Phf19, Phf20, Phf20l1,
Phf21a, Phf21b, Phf23, Phf3, Phf5a, Phf7, Phf8, Phgdh, Phip, Phkb, Phkg1, Phkg2, Phlda3, Phldb1, Phldb2, Phldb3, Phlpp1, Phlpp2, Phospho1, Phospho2, Phox2a, Phox2b, Phpt1, Phrf1, Pi4k2a,
Pi4k2b, Pi4ka, Pi4kb, Pianp, Pias1, Pias2, Pias3, Pias4, Picalm, Pick1, Pid1, Pidd1, Pierce2, Piezo1, Piga, Pigb, Pigc, Pigf, Pigh, Pigk, Pigl, Pigm, Pign, Pigo, Pigp,
Pigq, Pigu, Pigw, Pigx, Pigyl, Pigz, Pih1d1, Pih1d2, Pik3c2a, Pik3c3, Pik3ca, Pik3cb, Pik3cd, Pik3cg, Pik3ip1, Pik3r1, Pik3r2, Pik3r3, Pik3r4, Pik3r5, Pikfyve, Pim2, Pimreg, Pin1, Pin4,
Pink1, Pinx1, Pip4k2a, Pip4k2b, Pip4k2c, Pip4p1, Pip4p2, Pip5k1a, Pip5k1b, Pip5k1c, Pip5kl1, Pipox, Pir, Pisd, Pithd1, Pitpna, Pitpnb, Pitpnc1, Pitpnm1, Pitpnm2, Pitpnm3, Pitrm1, Pitx1, Pitx2, Pja1,
Pja2, Pjvk, Pkd1, Pkd1l1, Pkd2, Pkd2l2, Pkdcc, Pkdrej, Pkia, Pkib, Pkig, Pklr, Pkm, Pkmyt1, Pkn1, Pkn2, Pkn3, Pknox1, Pknox2, Pkp3, Pla2g10, Pla2g12a, Pla2g12b, Pla2g15, Pla2g1b,
Pla2g6, Pla2g7, Pla2r1, Plaa, Plag1, Plagl2, Plbd1, Plcb2, Plcg1, Plcg2, Plch1, Plch2, Plcl2, Plcxd2, Pld1, Pld2, Pld3, Plec, Plek, Plekha2, Plekha3, Plekha4, Plekha6, Plekha7, Plekha8,
Plekhb1, Plekhf2, Plekhg2, Plekhg3, Plekhg4, Plekhg5, Plekhh3, Plekhj1, Plekhm1, Plekhm2, Plekhm3, Plekho1, Plekho2, Plgrkt, Plin3, Plk1, Plk3, Plk4, Plk5, Plod1, Plod2, Plod3, Plpbp, Plpp1, Plpp3,
Plpp5, Plpp6, Plpp7, Plppr1, Plrg1, Pls1, Plscr3, Plxdc1, Plxdc2, Plxna1, Plxna2, Plxnb2, Plxnd1, Pmepa1, Pmf1, Pml, Pmm1, Pmm2, Pmpca, Pms1, Pms2, Pnisr, Pnkd, Pnkp, Pnma8a,
Pnma8b, Pnn, Pno1, Pnp, Pnpla2, Pnpla6, Pnpla7, Pnpla8, Pnpt1, Pnrc1, Pnrc2, Poc1b, Poc5, Podxl, Podxl2, Pofut1, Pofut2, Pofut4, Poglut1, Poglut2, Pogz, Pola1, Pola2, Polb, Pold1,
Pold3, Poldip2, Poldip3, Pole, Pole2, Pole3, Pole4, Polg, Polh, Poli, Poll, Polm, Poln, Polq, Polr1a, Polr1b, Polr1d, Polr1e, Polr1f, Polr1h, Polr1has, Polr2a, Polr2b, Polr2c, Polr2d,
Polr2e, Polr2f, Polr2g, Polr2h, Polr2i, Polr2j, Polr2k, Polr2l, Polr2m, Polr3a, Polr3b, Polr3c, Polr3d, Polr3e, Polr3f, Polr3g, Polr3gl, Polr3h, Polr3k, Polrmt, Pom121, Pom121l2, Pomc, Pomgnt1, Pomp,
Pomt1, Pomt2, Pon2, Pop1, Pop4, Pop5, Pop7, Popdc2, Popdc3, Por, Postn, Pot1a, Pot1b, Pou2af1, Pou2f1, Pou2f2, Pou3f2, Pou4f1, Pou5f1, Pou6f1, Ppa1, Ppa2, Ppan, Ppara, Ppard,
Ppargc1b, Ppat, Ppcdc, Ppcs, Ppdpf, Ppfia1, Ppfia3, Ppfibp2, Pphln1, Ppia, Ppib, Ppid, Ppie, Ppif, Ppig, Ppih, Ppil1, Ppil3, Ppil4, Ppil6, Ppip5k1, Ppm1a, Ppm1b, Ppm1d, Ppm1e,
Ppm1f, Ppm1g, Ppm1h, Ppm1j, Ppme1, Ppp1ca, Ppp1cb, Ppp1cc, Ppp1r10, Ppp1r11, Ppp1r12a, Ppp1r12b, Ppp1r12c, Ppp1r13l, Ppp1r14a, Ppp1r14b, Ppp1r14c, Ppp1r15a, Ppp1r15b, Ppp1r16a, Ppp1r18, Ppp1r1b, Ppp1r2, Ppp1r21, Ppp1r37,
Ppp1r3b, Ppp1r3e, Ppp1r7, Ppp1r8, Ppp1r9a, Ppp1r9b, Ppp2ca, Ppp2cb, Ppp2r1a, Ppp2r2a, Ppp2r2b, Ppp2r2c, Ppp2r2d, Ppp2r3a, Ppp2r5a, Ppp2r5b, Ppp2r5c, Ppp2r5d, Ppp2r5e, Ppp3cc, Ppp3r1, Ppp4c, Ppp4r1, Ppp4r2, Ppp4r3b,
Ppp4r4, Ppp5c, Ppp6c, Ppp6r1, Ppp6r3, Pprc1, Ppt1, Pptc7, Ppwd1, Pqbp1, Pradc1, Praf2, Prc1, Prcc, Prcp, Prdm1, Prdm10, Prdm11, Prdm13, Prdm14, Prdm15, Prdm4, Prdm6, Prdm8, Prdm9,
Prdx1, Prdx2, Prdx3, Prdx5, Prdx6, Preb, Prelid1, Prelid2, Prelid3b, Prep, Prepl, Prex1, Prf1, Prickle1, Prim1, Prim2, Prkaa1, Prkab1, Prkab2, Prkaca, Prkacb, Prkag1, Prkag2, Prkar1b, Prkar2a,
Prkar2b, Prkca, Prkcd, Prkch, Prkci, Prkcsh, Prkcz, Prkdc, Prkg1, Prkn, Prkra, Prkrip1, Prl2c3, Prmt2, Prmt3, Prmt5, Prmt6, Prmt7, Prmt8, Prmt9, Prn, Prnd, Prnp, Proca1, Prodh,
Prok2, Prom1, Prorsd1, Proser1, Prox1, Prox2, Prpf18, Prpf19, Prpf3, Prpf31, Prpf38a, Prpf38b, Prpf39, Prpf4, Prpf40a, Prpf40b, Prpf4b, Prpf6, Prpf8, Prps1, Prps1l3, Prps2, Prpsap1, Prpsap2, Prr11,
Prr12, Prr13, Prr14, Prr14l, Prr18, Prr23a1, Prr29, Prr3, Prr36, Prrc1, Prrc2a, Prrc2b, Prrc2c, Prrg1, Prrg2, Prrt1, Prrt2, Prrt3, Prrx2, Prss16, Prss36, Prss38, Prss43, Prss56, Prune2,
Prxl2a, Prxl2c, Psat1, Psd3, Psd4, Psen1, Psen2, Psg16, Psip1, Psma1, Psma2, Psma3, Psma4, Psma5, Psma6, Psma7, Psmb1, Psmb10, Psmb2, Psmb3, Psmb6, Psmb7, Psmb8, Psmb9, Psmc1,
Psmc2, Psmc3, Psmc3ip, Psmc4, Psmc5, Psmc6, Psmd1, Psmd10, Psmd11, Psmd12, Psmd13, Psmd2, Psmd3, Psmd4, Psmd5, Psmd6, Psmd7, Psmd8, Psmd9, Psme1, Psme2, Psme3, Psme3ip1, Psme4, Psmf1,
Psmg1, Psmg2, Psmg3, Psmg4, Pspc1, Psph, Pspn, Pstk, Ptbp1, Ptbp2, Ptbp3, Ptcd1, Ptcd2, Ptcd3, Ptch1, Ptch2, Ptdss1, Ptdss2, Pten, Pter, Ptger1, Ptger4, Ptges2, Ptges3, Ptges3l,
Ptgfrn, Ptgs1, Pthlh, Ptk2, Ptk2b, Ptk7, Ptma, Ptms, Ptov1, Ptp4a1, Ptp4a2, Ptp4a3, Ptpa, Ptpn1, Ptpn11, Ptpn12, Ptpn13, Ptpn14, Ptpn18, Ptpn2, Ptpn22, Ptpn23, Ptpn3, Ptpn4, Ptpn5,
Ptpn6, Ptpn7, Ptpra, Ptprb, Ptprd, Ptprn, Ptprn2, Ptprs, Ptprt, Ptpru, Ptrh2, Ptrhd1, Pts, Pttg1ip, Puf60, Pum1, Pum2, Pum3, Pura, Purb, Purg, Pus1, Pus10, Pus3, Pus7,
Pus7l, Pusl1, Pwp1, Pwwp2a, Pwwp3a, Pxk, Pxmp2, Pxmp4, Pxn, Pxylp1, Pycard, Pycr2, Pygb, Pygl, Pygo2, Pym1, Pyroxd1, Qars1, Qdpr, Qki, Qpctl, Qrich1, Qser1, Qsox2, Qtgal,
Qtrt1, Qtrt2, R3hcc1, R3hcc1l, R3hdm1, R3hdm2, R3hdm4, Rab10, Rab11a, Rab11b, Rab11fip1, Rab11fip2, Rab11fip3, Rab12, Rab13, Rab14, Rab15, Rab17, Rab18, Rab1a, Rab1b, Rab20, Rab21, Rab22a, Rab24,
Rab25, Rab26, Rab27a, Rab28, Rab29, Rab2b, Rab30, Rab32, Rab33b, Rab34, Rab35, Rab37, Rab3a, Rab3b, Rab3c, Rab3gap1, Rab3gap2, Rab3ip, Rab40b, Rab40c, Rab43, Rab4a, Rab4b, Rab5a, Rab5b
